Curated Gene Ontology annotations of one organism
Evidence codes: IDA direct assay; IMP mutant phenotype; ISS sequence or structural similarity

host cell cytoplasm (cellular component, GO:0030430)
- P03313 (Genome polyprotein): located in, ISS

host cell cytoplasmic vesicle membrane (cellular component, GO:0044162)
- P0DTB5 (ORF2p protein): located in, ISS

host cell nucleus (cellular component, GO:0042025)
- P03313: part of, IDA PMID:23010168; part of, IMP PMID:23010168; located in, ISS

cysteine-type endopeptidase activity (molecular function, GO:0004197)
- P03313: enables, IDA (has input UniProtKB:Q9C000; part of obsolete positive regulation by symbiont of host inflammatory response) PMID:33410748

ribonucleoside triphosphate phosphatase activity (molecular function, GO:0017111)
- P03313: enables, ISS

positive stranded viral RNA replication (biological process, GO:0039690)
- P03313: involved in, ISS

symbiont-mediated activation of host autophagy (biological process, GO:0039520)
- P03313: involved in, ISS

symbiont-mediated perturbation of host transcription (biological process, GO:0052026)
- P03313: involved in, IDA (has input RNAcentral:URS0000723DBB_10090; occurs in macrophage) in interaction with taxon 10090 PMID:26931072; involved in, IDA (has input UniProtKB:Q8CJF9; occurs in heart; occurs in adult organism; has input UniProtKB:Q8CJF9; occurs in cardiac muscle cell) in interaction with taxon 10090 PMID:26764146

symbiont-mediated suppression of host NF-kappaB cascade (biological process, GO:0085034)
- P03313: involved in, IDA in interaction with taxon 10090 PMID:26764146

symbiont-mediated suppression of host mRNA export from nucleus (biological process, GO:0039522)
- P03313: involved in, ISS

symbiont-mediated suppression of host translation initiation (biological process, GO:0039606)
- P03313: involved in, ISS

Organism: Coxsackievirus B3 (strain Nancy)
